Gene set: organophosphate biosynthetic process (GO:0090407)
Species: Caenorhabditis elegans
Database: WormEnrichr library GO Biological Process 2018
Set type: genes annotated to a Gene Ontology biological process

Genes (15):
- acl-6 (Phospholipid/glycerol acyltransferase domain-containing protein;putative glycerol-3-phosphate acyltransferase, mitochondrial)
- acl-7 (Phospholipid/glycerol acyltransferase domain-containing protein)
- C55B6.1 (Carbohydrate kinase FGGY C-terminal domain-containing protein;Glycerol kinase)
- F46F11.1 (Inositol hexakisphosphate and diphosphoinositol-pentakisphosphate kinase)
- F57B9.1 (Putative pyridoxamine 5'-phosphate oxidase)
- fitm-2 (Acyl-coenzyme A diphosphatase FITM2)
- ippk-1 (Inositol-pentakisphosphate 2-kinase)
- lin-46 (MoeA N-terminal and linker domain-containing protein)
- moc-1 (MoaB/Mog domain-containing protein)
- moc-3 (Molybdopterin-synthase sulfurtransferase)
- moc-5 (GTP 3',8-cyclase)
- moc-6 (Molybdopterin synthase sulfur carrier subunit)
- nmrk-1 (Molybdopterin synthase catalytic subunit)
- R11F4.1 (putative glycerol kinase)
- tpk-1 (thiamine pyrophosphokinase 1)
